Organism: Homo sapiens
Source: miEAA, GO Annotations indirect mature

microRNAs (2):
- hsa-miR-22-3p
- hsa-miR-218-5p

microRNA set: inner dynein arm (GO:0036156)
